# histone H3K27 acetyltransferase activity

Organism: Rattus norvegicus
Source: Gene Ontology annotations
Aspect: molecular function
Evidence codes: ISO sequence orthology; ISS sequence or structural similarity

Catalysis of the reaction: acetyl-CoA + histone H3 L-lysine (position 27) = CoA + histone H3 N6-acetyl-L-lysine (position 27).

Genes annotated directly (2):
- Ep300 (EP300 lysine acetyltransferase): enables, ISO
- Crebbp (CREB binding lysine acetyltransferase): enables, ISS; ISO

Identifier: GO:0044017
Synonyms: histone acetylase activity (H3-K27 specific); histone acetyltransferase activity (H3-K27 specific); histone H3-K27 acetyltransferase activity; histone lysine N-acetyltransferase activity (H3-K27 specific)
Parent terms: is a histone H3 acetyltransferase activity
